Kinase: CLK3 (CDC like kinase 3)
Species: Homo sapiens
Database: KEA3, PhosphoSitePlus 2021 library
Content: substrates from PhosphoSitePlus

Substrates (1):
- USP13 (ubiquitin specific peptidase 13)
